fetal alcohol spectrum disorder
Saccharomyces cerevisiae S288C, Alliance of Genome Resources disease annotations

A specific developmental disorder and physical disorder that is characterized by physical, behavioral and learning birth defects resulting from maternal ingestion of alcohol during pregnancy.

Identifier: DOID:0050696
Synonyms: FAE (fetal alcohol effects); FASD; fetal alcohol syndrome; growth retardation, facial abnormalities, and central nervous system dysfunction
Parent terms: is a specific developmental disorder; is a alcohol-induced mental disorder; is a Fetal Diseases
Child terms with annotated genes: fetal alcohol syndrome (1); alcohol-related neurodevelopmental disorder (3); alcohol-related birth defects (1)
Evidence codes: IEA electronic annotation

Associated genes (7):
- SAM1 (methionine adenosyltransferase SAM1): marker via orthology, IEA based on Mat2a (Rno)
- LTE1 (mitotic regulator LTE1): marker via orthology, IEA based on Rasgrf1 (Rno)
- SAM2 (methionine adenosyltransferase SAM2): marker via orthology, IEA based on Mat2a (Rno)
- RPD3 (histone deacetylase RPD3): marker via orthology, IEA based on Hdac2 (Rno)
- MHT1 (S-adenosylmethionine-homocysteine S-methyltransferase MHT1): marker via orthology, IEA based on Mtr (Rno)
- AGC1 (citrin): marker via orthology, IEA based on Slc25a12 (Rno)
- TEP1 (putative phosphatidylinositol-3,4,5-trisphosphate 3-phosphatase): marker via orthology, IEA based on Pten (Rno)

Further genes annotated to more specific terms (5):
RHO1, PHO87, YPK3, PHO90, PHO91
